Organism: Drosophila melanogaster
Source: Alliance of Genome Resources disease annotations
Evidence codes: IEA electronic annotation

Associated genes (1):
- wuho (wuho): implicated via orthology, IEA based on WDR4 (Hsa)

Disease: Galloway-Mowat syndrome 6
A Galloway-Mowat syndrome that has material basis in homozygous or compound heterozygous mutation in the WDR4 gene on chromosome 21q22.
Identifier: DOID:0061289
Synonyms: GAMOS6
Parent terms: is a autosomal recessive disease; is a Galloway-Mowat syndrome
